autosomal recessive limb-girdle muscular dystrophy type 2X
Homo sapiens, Rat Genome Database disease ontology annotations

An autosomal recessive limb-girdle muscular dystrophy that has material basis in homozygous mutation in the BVES gene on chromosome 6q21.

Identifier: DOID:0110290
Synonyms: BVES-related condition; CARDIAC ARRHYTHMIA WITH INCREASED SERUM CREATINE KINASE; CARICK; LGMD2X; LGMDR25; limb-girdle muscular dystrophy, autosomal recessive 25
Parent terms: is a autosomal recessive limb-girdle muscular dystrophy; is a Cardiac Arrhythmias
Evidence codes: IAGP association of genotype and phenotype

Genes annotated directly (1):
- POPDC1 (popeye domain cAMP effector 1): IAGP from ClinVar; IAGP from OMIM; IAGP from ClinVar PMID:25741868; 1 more
